Ferroptosis suppressors, FerrDb: gene and evidence
Organism: Homo sapiens

LINC02587: The silencing of LINC02587 can inhibit cellular proliferative, migrative, and invasive properties, and induce ferroptosis within gliomas through the CoQ-FSP1 pathway [LINC02587 promotes (CoQ-FSP1), (CoQ-FSP1) inhibits Ferroptosis; validated; PMID 37848823]
KDM4D: Overexpression of KDM4D impairs Tan I-induced ferroptosis in gastric cancer cells [KDM4D inhibits p53, p53 promotes Ferroptosis; validated; PMID 37989263]
SNORA56: SNORA56 deficiency in CRC impaired proliferation and triggered ferroptosis, resulting in reduced tumorigenesis [SNORA56 promotes GCLC, GCLC inhibits Ferroptosis; validated; PMID 38049865]
NEUROD1: NeuroD1 suppresses tumor cell ferroptosis [NEUROD1 promotes GPX4, GPX4 inhibits Ferroptosis; validated; PMID 38134213]
E2F7: Additionally, overexpression of E2F7 reduced the promoting effect of So-2 on HO-1 expression and its inhibitory effect on GPX4 and SLC7A11 expression (Fig. 7D–F), suggesting that E2F7 suppressed So-2-induced ferroptosis in TNBC cells [E2F7 inhibits Ferroptosis; validated; PMID 37481196]
CD276: B7H3 knockdown promotes ferroptosis in CRC cells [CD276 inhibits Ferroptosis; validated; PMID 37661645]
TXNDC12: TXNDC12 knockdown promotes ferroptosis by modulating SLC7A11 expression in glioma [TXNDC12 promotes SLC7A11, SLC7A11 inhibits Ferroptosis; validated; PMID 37503932] TXNDC12 acts as a suppressor of ferroptosis by inhibiting lipid peroxidation [TXNDC12 inhibits Ferroptosis; validated; PMID 38047088] TXNDC12 promotes PAAD cells development through suppressing GGT7-mediated ferroptosis [TXNDC12 promotes GGT7, GGT7 inhibits Ferroptosis; validated; PMID 38911386]
ASS1: ASS1 promotes reductive carboxylation of glutamine and confers ferroptosis resistance, providing multiple treatment options for ASS1-deficient non–small cell lung cancer [ASS1 inhibits Ferroptosis; validated; PMID 36892426]
YTHDF1: m6A reader YTHDF1 represses the CD8 + T cell-mediated antitumor immunity and ferroptosis in PCa via m6A-PD-L1 manner [YTHDF1 promotes PD-L1, PD-L1 inhibits Ferroptosis; validated; PMID 37698736] Knockdown of YTHDF1 Increased Intracellular Iron Levels and Promoted Lung Cancer Cell Ferroptosis [YTHDF1 promotes METTL3, METTL3 promotes FTH, FTH inhibits Ferroptosis; validated; PMID 37259333] YTHDF1 alleviated ferroptosis in NPCs [YTHDF1 promotes SLC7A11, SLC7A11 inhibits Ferroptosis; validated; PMID 38783692]
NSUN2: Taken together, our data indicate that NSUN2 renders EC cells resistant to ferroptosis mainly by enhancing SLC7A11 mRNA stability and further suggests that targeting the NSUN2/SLC7A11 axis might represent a potentially effective treatment for EC [NSUN2  promotes SLC7A11, SLC7A11 inhibits Ferroptosis; validated; PMID 38042059] NSUN2 deficiency sensitizes NSCLC cells to ferroptosis [NSUN2 promotes NRF2, NRF2 inhibits Ferroptosis; validated; PMID 38403250] Lactate drived lactylation of NSUN2 enhances ferroptosis resistance dependent of GCLC [NSUN2 inhibits Ferroptosis; validated; PMID 39742570] NSUN2 deficiency promotes hepatocyte ferroptosis in vitro and in vivo [NSUN2 promotes GPX4, GPX4 inhibits Ferroptosis; validated; PMID 39453812]
FOXM1: The FOXM1/MEF2C Axis Causes Ferroptosis Insensitivity [FOXM1 promotes MEF2C, MEF2C promotes GPX4, GPX4 inhibits Ferroptosis; validated; PMID 37236507] FOXM1 inhibits ferroptosis in DDP-resistant cells by upregulating LCN2 [FOXM1 promotes LCN2, LCN2 inhibits Ferroptosis; validated; PMID 38091112] Furthermore, IGF2BP3 was a downstream target of FOXM1, and knockdown of FOXM1 induced ferroptosis and inhibited cell malignant phenotypes by downregulating IGF2BP3 [FOXM1 promotes IGF2BP3, IGF2BP3 inhibits Ferroptosis; validated; PMID 39630361] FOXM1 derived from triple-negative breast cancer exosomes promotes cancer progression by activating IDO1 transcription in macrophages to suppress ferroptosis and induce M2 polarization of tumor-associated macrophages [FOXM1 promotes IDO1, IDO1 inhibits Ferroptosis; validated; PMID 39428479]
SETD2: Knockdown of SETD2 promotes erastin-induced ferroptosis in ccRCC [SETD2 promotes FECH, FECH inhibits Ferroptosis; validated; PMID 37604811]
FECH: Knockdown of FECH increases lipid ROS and Fe2+ accumulation [FECH inhibits Ferroptosis; validated; PMID 37604811]
circBLNK: Circular RNA circBLNK promotes osteosarcoma progression and inhibits ferroptosis in osteosarcoma cells by sponging miR‑188‑3p and regulating GPX4 expression [circBLNK inhibits MIR188, MIR188 inhibits GPX4, GPX4 inhibits Ferroptosis; validated; PMID 37711054]
CEBPG: CEBPG suppresses ferroptosis through transcriptional control of SLC7A11 in ovarian cancer [CEBPG promotes SLC7A11, SLC7A11 inhibits Ferroptosis; validated; PMID 37210575]
SLC2A12: Subsequently, SLC2A12 regulated glutathione metabolism and in turn inhibited ferroptosis [SLC2A12 inhibits Ferroptosis; validated; PMID 37940066]
PLA2G7: Lp-PLA2 inhibits ferroptosis [PLA2G7 inhibits Ferroptosis; validated; PMID 37714840]
SLC25A22: SLC25A22 is a novel metabolic repressor of ferroptosis by producing GSH and MUFAs [SLC25A22 inhibits Ferroptosis; validated; PMID 37051693]
KL: Klotho protects against aged myocardial cells by attenuating ferroptosis [KL inhibits Ferroptotsis; validated; PMID 36990131] Klotho exerts renoprotective effects by activating Nrf-2 to inhibit the ferroptosis signaling pathway [KL promotes Nrf2, Nrf2 inhibits Ferroptosis; validated; PMID 38196698]
circ_0070440: Knockdown of circ_0070440 inhibited growth and promoted both apoptosis and ferroptosis of LUAD cells [circ_0070440 inhibits Ferroptosis; validated; PMID 36852950]
ACTL6A: ACTL6A inhibits ferroptosis of GC cells [ACTL6A inhibits Ferroptosis; validated; PMID 37443154]
IL17A: In vitro, IL-17 ameliorated erastin-inhibited osteogenic differentiation by reversing ferroptosis [IL17A promotes NFE2L2, NFE2L2 inhibits Ferroptosis; validated; PMID 37961757]
circSTIL: CircRNA circSTIL inhibits ferroptosis in colorectal cancer via miR-431/SLC7A11 axis [circSTIL inhibits MIR431, MIR431 inhibits SLC7A11, SLC7A11 inhibits Ferroptosis; validated; PMID 36840697]
CGAS: Mitochondria-localized cGAS suppresses ferroptosis to promote cancer progression [CGAS inhibits Ferroptosis; validated; PMID 36864172]
P4HA1: P4HA1 promotes ferroptosis resistance and survival of NPC cells under ECM detachment conditions [P4HA1 promotes HMGCS1, HMGCS1 inhibits Ferroptosis; validated; PMID 36702290]
